Relations of Homo sapiens ATR in curated interaction databases, through Pathway Commons

ATR interacts with AATF (IntAct/HPRD) [PMID 17157788]; ABL1 (BioGRID) [PMID 10608806, 20798688]; AIRE (BioGRID) [PMID 27365398]; ALDH3A2 (IntAct/BioGRID) [PMID 26186194, 28514442, 33961781]; AP1B1 (BioGRID) [PMID 10608806]; AP3B1 (BioGRID) [PMID 10608806]; ARHGEF1 (BioGRID) [PMID 10608806]; ARRB1 (IntAct/BioGRID) [PMID 17620599]; ART1 (BioGRID) [PMID 33961781]; ATM (BioGRID) [PMID 10608806, 17124492]; ATMIN (BIND) [PMID 15933716]; ATRIP (BIND/IntAct/DIP/BioGRID/HPRD) [PMID 11721054, 14657349, 14724280, 15210935, 15451423, 15538388 and 22 more]; B3GNT8 (BioGRID) [PMID 33961781]; BID (BIND) [PMID 16122425, 16122426]; BIRC3 (BioGRID) [PMID 30948266]; BLM (BioGRID) [PMID 14729972]; BRCA1 (BIND/IntAct/BioGRID/HPRD) [PMID 10608806, 11016625, 11114888, 11278964, 17376433, 17478428 and 2 more]; BRCA2 (BioGRID) [PMID 10608806]; BRD4 (BioGRID) [PMID 32416067]; BSG (IntAct/BioGRID) [PMID 26186194, 28514442, 33961781]; C3orf18 (BioGRID) [PMID 33961781]; CA14 (IntAct/BioGRID) [PMID 26186194, 28514442, 33961781]; CCNB2 (BioGRID) [PMID 22939629]; CD226 (BioGRID) [PMID 33961781]; CD274 (IntAct/BioGRID) [PMID 26186194, 28514442, 33961781].
ATR interacts with CD40 (BioGRID) [PMID 33961781]; CD70 (BioGRID) [PMID 33961781]; CD80 (BioGRID) [PMID 33961781]; CDC42 (BioGRID) [PMID 31871319]; CDC5L (IntAct/BioGRID) [PMID 19633697]; CDC6 (BioGRID) [PMID 20048340]; CDC73 (BioGRID) [PMID 30541148]; CDK9 (IntAct/BioGRID) [PMID 20930849]; CDKN2A (BioGRID) [PMID 15775976]; CDKN2C (BioGRID) [PMID 15680327]; CEACAM21 (IntAct/BioGRID) [PMID 26186194, 28514442, 33961781]; CEP164 (BioGRID) [PMID 18283122]; CHD4 (BioGRID/HPRD) [PMID 10545197]; CHEK1 (BIND/IntAct/DIP/BioGRID/HPRD) [PMID 10608806, 11390642, 15775976, 17686975, 19330022, 21566061 and 2 more]; CHEK2 (BioGRID/HPRD) [PMID 10973490, 11715017, 17035231]; CHUK (BioGRID) [PMID 21466675]; CINP (IntAct/DIP/BioGRID) [PMID 19889979]; CLSPN (BioGRID/HPRD) [PMID 12766152, 17274954]; CLTC (IntAct/BioGRID) [PMID 25852190]; CREB1 (IntAct/BioGRID) [PMID 16293623]; CTBP2 (BioGRID) [PMID 30585266]; CUL3 (BioGRID) [PMID 35563538]; CYB5B (BioGRID) [PMID 33961781]; DCAF1 (BioGRID) [PMID 22184063]; DCAF13 (BioGRID) [PMID 36359803].
ATR interacts with DCLRE1C (BioGRID) [PMID 15456891]; DDRGK1 (BioGRID) [PMID 32807901]; DTL (BioGRID) [PMID 23029527]; E2F1 (BioGRID/HPRD) [PMID 11459832]; E4F1 (BioGRID) [PMID 10608806]; EEF1E1 (BIND/HPRD) [PMID 15680327]; EFNA4 (BioGRID) [PMID 33961781]; EFNA5 (BioGRID) [PMID 33961781]; EGFR (BioGRID) [PMID 23956138]; EP300 (BioGRID) [PMID 17272271]; ETAA1 (BioGRID) [PMID 27723720, 30940728]; ETV1 (BioGRID) [PMID 23284306]; FAAP24 (BioGRID) [PMID 18995830]; FAM133B (IntAct/BioGRID) [PMID 25852190]; FAM174A (BioGRID) [PMID 33961781]; FAM234A (BioGRID) [PMID 33961781]; FANCA (BioGRID) [PMID 19109555]; FANCD2 (DIP/BioGRID) [PMID 14988723, 16943440, 22258451, 24005329]; FANCI (DIP/BioGRID) [PMID 22258451, 24005329]; FBXO32 (BioGRID) [PMID 29805624]; FKBP5 (BioGRID) [PMID 35271311]; FLT1 (HPRD) [PMID 10749680]; FXYD3 (BioGRID) [PMID 33961781]; FXYD6 (BioGRID) [PMID 33961781]; GEMIN7 (BioGRID) [PMID 36736316].
ATR interacts with GPR17 (BioGRID) [PMID 33961781]; GPR182 (BioGRID) [PMID 33961781]; GPR45 (BioGRID) [PMID 33961781]; GPR55 (BioGRID) [PMID 33961781]; GYPA (IntAct/BioGRID) [PMID 28514442, 33961781]; GYPB (IntAct/BioGRID) [PMID 28514442, 33961781]; H2AX (BioGRID) [PMID 19805520, 22184063]; H4C1 (BioGRID) [PMID 30804502]; H4C11 (BioGRID) [PMID 30804502]; H4C12 (BioGRID) [PMID 30804502]; H4C13 (BioGRID) [PMID 30804502]; H4C14 (BioGRID) [PMID 30804502]; H4C15 (BioGRID) [PMID 30804502]; H4C16 (BioGRID) [PMID 30804502]; H4C2 (BioGRID) [PMID 30804502]; H4C3 (BioGRID) [PMID 30804502]; H4C4 (BioGRID) [PMID 30804502]; H4C5 (BioGRID) [PMID 30804502]; H4C6 (BioGRID) [PMID 30804502]; H4C8 (BioGRID) [PMID 30804502]; H4C9 (BioGRID) [PMID 30804502]; HCST (BioGRID) [PMID 33961781]; HDAC1 (BioGRID) [PMID 10545197]; HDAC2 (BioGRID) [PMID 10545197]; HELQ (IntAct/DIP/BioGRID) [PMID 24005329].
ATR interacts with HLA-B (BioGRID) [PMID 33961781]; HSP90AA1 (BioGRID) [PMID 21566061]; HSPA4 (BioGRID) [PMID 21566061]; HTR6 (BioGRID) [PMID 23027611]; HUS1 (BioGRID) [PMID 18162465]; IFT20 (BioGRID) [PMID 33961781]; IKBKG (IntAct/BioGRID) [PMID 18583959]; INTS3 (BioGRID) [PMID 25916848]; KDR (HPRD) [PMID 10749680]; KIF14 (BioGRID) [PMID 31586073]; KLRD1 (BioGRID) [PMID 33961781]; LDLRAD1 (BioGRID) [PMID 33961781]; LIG4 (BioGRID) [PMID 10608806]; LRRC25 (BioGRID) [PMID 33961781]; LRRC31 (BioGRID) [PMID 33005030]; LYPD3 (IntAct/BioGRID) [PMID 26186194, 28514442, 33961781]; MAP2K2 (BioGRID) [PMID 33961781]; MCM2 (BioGRID) [PMID 15210935]; MCM7 (BioGRID) [PMID 15210935]; MCPH1 (BioGRID) [PMID 16872911, 25301947]; MGARP (BioGRID) [PMID 33961781]; MKI67 (IntAct/BioGRID) [PMID 26949251]; MRE11 (BioGRID) [PMID 10608806]; MSH2 (BioGRID/HPRD) [PMID 14657349, 21285353, 26212458, 33005030]; MSH3 (BioGRID) [PMID 26212458].
ATR interacts with MSH6 (BioGRID) [PMID 20029092]; MTA1 (BioGRID) [PMID 10545197, 20427275]; MTA2 (BioGRID) [PMID 10545197]; MTMR4 (BioGRID) [PMID 27432908]; NBN (BIND/BioGRID/HPRD) [PMID 10608806, 15758953, 17376433, 17526493, 23368512]; NCOA2 (BioGRID) [PMID 16051665]; NCR3LG1 (IntAct/BioGRID) [PMID 28514442, 33961781]; NEK1 (BioGRID) [PMID 23345434]; NOSIP (BioGRID) [PMID 26344197]; NPM1 (BioGRID) [PMID 15082766]; NPTN (BioGRID) [PMID 33961781]; NT5E (BioGRID) [PMID 26186194]; NUDCD1 (IntAct) [PMID 29021621]; OPALIN (BioGRID) [PMID 33961781]; OPRM1 (IntAct/BioGRID) [PMID 28514442, 33961781]; OSTM1 (BioGRID) [PMID 33961781]; PA2G4 (BioGRID) [PMID 10608806]; PABPN1 (IntAct/BioGRID) [PMID 25852190]; PALB2 (BioGRID) [PMID 28089683]; PBXIP1 (BioGRID) [PMID 33961781]; PDGFRB (IntAct/BioGRID) [PMID 28514442, 33961781]; PGRMC1 (BioGRID) [PMID 31067491]; PIK3CA (BioGRID) [PMID 10608806]; PINK1 (BioGRID) [PMID 31300519]; PLEC (IntAct/BioGRID) [PMID 30021884].
ATR interacts with PLEKHA4 (BioGRID) [PMID 31091453]; PML (BIND) [PMID 15195100]; PMS1 (BioGRID) [PMID 17148452]; POLD1 (BioGRID) [PMID 10608806]; POLN (BioGRID) [PMID 21242293]; POU5F1 (BioGRID) [PMID 26687479]; PPP2R3A (BioGRID) [PMID 10608806]; PPP5C (BioGRID) [PMID 16260606]; PRKDC (BioGRID) [PMID 29309644]; PRKN (BioGRID) [PMID 35256949]; PVR (IntAct/BioGRID) [PMID 28514442, 33961781]; RAD1 (BioGRID) [PMID 18162465]; RAD17 (BioGRID/HPRD) [PMID 10608806, 11418864, 14724280, 20424596, 23345434]; RAD51B (DIP) [PMID 24005329]; RAD51C (DIP) [PMID 24005329]; RAD51D (DIP) [PMID 24005329]; RAD9A (BioGRID) [PMID 18162465]; RARA (BioGRID) [PMID 15082766]; RASSF1 (BioGRID) [PMID 10608806]; RHEB (BIND/BioGRID/HPRD) [PMID 15854902]; RHOF (BioGRID) [PMID 31871319]; RIGI (BioGRID) [PMID 32513696]; RPA1 (DIP/BioGRID) [PMID 10608806, 18162465, 24005329, 24332808, 26212458]; RPA2 (BioGRID) [PMID 15929725, 17035231, 24332808, 29309644]; RPA3 (BioGRID) [PMID 24332808].
ATR interacts with RUVBL1 (IntAct) [PMID 20371770]; SCARA3 (IntAct/BioGRID) [PMID 26186194, 28514442, 33961781]; SCN2B (IntAct/BioGRID) [PMID 26186194, 28514442, 33961781]; SCN3B (IntAct/BioGRID) [PMID 28514442, 33961781]; SEMA4C (BioGRID) [PMID 33961781]; SIRT2 (BioGRID) [PMID 26854234]; SIRT7 (BioGRID) [PMID 33495326]; SMC1A (BioGRID) [PMID 15640246]; SNIP1 (BioGRID) [PMID 17260016]; SNW1 (IntAct/BioGRID) [PMID 20467437]; SOCS1 (BioGRID) [PMID 20005840, 29991678]; SPN (BioGRID) [PMID 33961781]; SPSB1 (BioGRID) [PMID 25916848]; SYCP3 (BioGRID) [PMID 31043422]; TELO2 (IntAct/BioGRID) [PMID 17384638, 18160036, 19097996, 20427287, 20801936]; TGOLN2 (BioGRID) [PMID 35696571]; TIMELESS (IntAct) [PMID 15798197]; TIPARP (BioGRID) [PMID 35439318]; TIPIN (BioGRID) [PMID 20233725]; TMEM9 (BioGRID) [PMID 33961781]; TNFRSF1A (IntAct/BioGRID) [PMID 28514442, 33961781]; TNFSF8 (IntAct/BioGRID) [PMID 28514442, 33961781]; TOPBP1 (BioGRID) [PMID 19097996, 24081328, 28439015, 30940728]; TP53 (BIND/IntAct/BioGRID/HPRD) [PMID 9765199, 10435622, 10608806, 11459832, 15082766, 15159397 and 3 more]; TP53BP1 (IntAct/BioGRID) [PMID 29656893].
ATR interacts with TPT1 (BioGRID) [PMID 28846114]; TREX1 (HPRD) [PMID 11721054]; TTI1 (IntAct/BioGRID) [PMID 20427287, 20810650]; TUBG1 (BioGRID) [PMID 17171639]; UHRF1 (BioGRID) [PMID 33848395]; UHRF2 (BioGRID) [PMID 27114453, 33848395]; UPF1 (BioGRID) [PMID 16488880]; USP2-AS1 (BioGRID) [PMID 36359803]; USP20 (BioGRID) [PMID 25326330]; VASN (IntAct/BioGRID) [PMID 28514442, 33961781]; VIRMA (BioGRID) [PMID 29507755]; VSIG1 (IntAct/BioGRID) [PMID 28514442, 33961781]; VSIG2 (IntAct/BioGRID) [PMID 26186194, 28514442, 33961781]; WRN (BioGRID) [PMID 10608806, 17118963, 22159421]; XPA (BioGRID/HPRD) [PMID 16540648, 23178497]; XPC (BioGRID) [PMID 19805520, 23422745]; XRCC2 (DIP) [PMID 24005329]; XRCC5 (BIND/BioGRID/HPRD) [PMID 15758953]; YBX3 (IntAct/BioGRID) [PMID 25852190]; ZDHHC18 (BioGRID) [PMID 36736316].
ATR is in a complex with ATRIP (IntAct/CORUM) [PMID 14681455, 14724280, 28036033]; CHD4 (CORUM) [PMID 10545197]; HDAC2 (CORUM) [PMID 10545197].